CDK5R1 (Homo sapiens): relations recorded in curated interaction databases

CDK5R1 interacts with AATK (IntAct/BioGRID) [PMID 14521924]; ACTN1 (BioGRID/HPRD) [PMID 12223541]; AMPH (BIND/BioGRID/HPRD) [PMID 11113134, 34018922]; APP (BioGRID) [PMID 21832049]; BLOC1S6 (IntAct/BioGRID) [PMID 25416956]; C11orf65 (IntAct) [PMID 32814053]; CAMK2A (BioGRID/HPRD) [PMID 12223541]; CAMTA2 (IntAct) [PMID 32814053]; CAPN1 (HPRD) [PMID 10830966]; CDCA3 (BioGRID) [PMID 33961781]; CDH1 (BioGRID) [PMID 16029324]; CDK16 (BioGRID/HPRD) [PMID 12084709]; CDK2 (IntAct/BioGRID) [PMID 22654103, 26186194, 28514442, 33961781]; CDK3 (BioGRID) [PMID 22654103]; CDK4 (BioGRID) [PMID 22654103]; CDK5 (BIND/IntAct/DIP/BioGRID) [PMID 8090221, 9038181, 10604467, 11389014, 11583627, 14521924 and 16 more]; CDK5RAP1 (BioGRID/HPRD) [PMID 10915792, 11882646]; CDK5RAP2 (BioGRID/HPRD) [PMID 10915792, 11882646]; CDK5RAP3 (BioGRID/HPRD) [PMID 10915792, 11882646]; CDK6 (BioGRID) [PMID 22654103]; CDK9 (BioGRID/HPRD) [PMID 12037672, 22654103, 36736316]; CHN1 (HPRD) [PMID 15013773]; CRELD2 (IntAct) [PMID 32814053]; CTNNB1 (BioGRID/HPRD) [PMID 11168528, 16029324]; DENR (IntAct/BioGRID) [PMID 26186194, 28514442, 33961781].
CDK5R1 interacts with DNASE1L1 (IntAct) [PMID 32814053]; DNMT1 (BioGRID) [PMID 26602018]; EPCAM (IntAct) [PMID 32814053]; EPRS1 (DIP) [PMID 21220307]; FEM1B (BioGRID) [PMID 33398170]; FEM1C (BioGRID) [PMID 33398170]; FZR1 (BioGRID) [PMID 33306668]; GSK3B (BioGRID) [PMID 25331900]; HDAC1 (BioGRID) [PMID 19081376]; HMGCS1 (IntAct/BioGRID) [PMID 26186194, 28514442, 33961781]; HSP90AA1 (BioGRID) [PMID 20618441]; KLRC1 (IntAct) [PMID 32814053]; KRT40 (IntAct/BioGRID) [PMID 25416956]; KRTAP10-3 (BioGRID) [PMID 25416956]; LMTK2 (HPRD) [PMID 12832520]; MAGEA2 (IntAct) [PMID 32814053]; MAGEA2B (IntAct) [PMID 32814053]; MAPT (BioGRID) [PMID 34018922]; MMAB (IntAct/BioGRID) [PMID 28514442]; MTUS2 (IntAct/BioGRID) [PMID 21516116, 25416956, 31515488]; MVB12A (IntAct/BioGRID) [PMID 28514442, 33961781]; MYBPHL (IntAct) [PMID 32814053]; MYNN (IntAct) [PMID 32814053]; NEDD4 (BioGRID) [PMID 19953087]; NEK6 (IntAct) [PMID 32814053].
CDK5R1 interacts with NES (BioGRID/HPRD) [PMID 12832492, 17036052]; NOTCH2NLA (IntAct/BioGRID) [PMID 25416956, 31515488]; ODF1 (BioGRID) [PMID 17762160]; PAK1 (HPRD) [PMID 11604394]; PEX12 (BIND) [PMID 12096124]; PEX19 (BIND) [PMID 12096124]; PIAS4 (IntAct) [PMID 32814053]; PLPBP (IntAct/BioGRID) [PMID 26186194, 28514442]; PPP1R9B (BioGRID) [PMID 28634551]; PRAM1 (IntAct) [PMID 32814053]; PTPRZ1 (BioGRID) [PMID 29651006]; RAB3C (IntAct) [PMID 32814053]; RPS27A (DIP) [PMID 19965374]; RSPRY1 (IntAct/BioGRID) [PMID 28514442]; SCRN1 (BioGRID) [PMID 33961781]; SEPTIN5 (BioGRID) [PMID 18385322]; SET (BioGRID/HPRD) [PMID 11741927]; SIAH1 (IntAct/BioGRID) [PMID 25416956]; SLC25A11 (IntAct) [PMID 32814053]; STXBP1 (HPRD) [PMID 9933594]; THAP7 (IntAct) [PMID 32814053]; TNIP2 (BioGRID) [PMID 27609421]; TOP3B (BioGRID) [PMID 35748872]; TPM2 (IntAct/BioGRID) [PMID 26186194, 28514442]; TPX2 (IntAct) [PMID 32814053].
CDK5R1 interacts with TSC22D4 (IntAct/BioGRID/HPRD) [PMID 16189514]; TTBK1 (HPRD) [PMID 7556643]; UBA52 (DIP) [PMID 19965374]; UBB (DIP) [PMID 19965374]; UBC (IntAct/DIP) [PMID 19965374]; UBE2T (IntAct/BioGRID) [PMID 26186194, 28514442, 33961781]; UBXN1 (IntAct/BioGRID) [PMID 28514442]; VIRMA (BioGRID) [PMID 29507755].
CDK5R1 is in a complex with CDK5 (IntAct) [PMID 14681455, 18507738].